Organism: Caenorhabditis elegans
Source: WormEnrichr library RNAi Phenotypes WormBase 2018
Set type: genes associated with a phenotype

Genes (33):
- akt-1 (Serine/threonine-protein kinase akt-1)
- atfs-1 (Stress activated transcription factor atfs-1)
- chn-1 (E3 ubiquitin-protein ligase CHIP)
- dab-1 (PID domain-containing protein)
- daf-2 (Insulin-like receptor subunit beta;Protein kinase domain-containing protein;receptor protein-tyrosine kinase)
- eef-1A.1 (Elongation factor 1-alpha)
- eef-1A.2 (Elongation factor 1-alpha)
- eef-1B.1 (putative elongation factor 1-beta/1-delta 1)
- eef-1G (putative elongation factor 1-gamma)
- eef-2 (Elongation factor 2)
- eif-1 (SUI1 domain-containing protein)
- eif-1.A (Eukaryotic translation initiation factor 4C)
- F21H12.3 (uncharacterized protein)
- goa-1 (Guanine nucleotide-binding protein G(o) subunit alpha)
- gpb-1 (Guanine nucleotide-binding protein subunit beta-1;WD_REPEATS_REGION domain-containing protein)
- gsp-1 (Serine/threonine-protein phosphatase PP1-alpha)
- ifg-1 (MIF4G domain-containing protein)
- inx-14 (Innexin-14)
- inx-22 (Innexin)
- kin-2 (cAMP-dependent protein kinase regulatory subunit)
- let-92 (Serine/threonine-protein phosphatase 2A catalytic subunit)
- met-2 (Histone-lysine N-methyltransferase met-2)
- pigb-1 (Mannosyltransferase)
- pkc-1 (Protein kinase C;Protein kinase C-like 1B)
- ptc-1 (Protein patched homolog 1;SSD domain-containing protein)
- ptc-2 (pseudo)
- sod-1 (Superoxide dismutase)
- sod-5 (Superoxide dismutase)
- stam-1 (Signal transducing adapter molecule 1)
- vab-1 (Ephrin receptor 1)
- vav-1 (Protein vav;Protein vav-1)
- vhp-1 (Tyrosine-protein phosphatase vhp-1;protein-tyrosine-phosphatase)
- Y47G6A.25 (uncharacterized protein)

Gene list: protein phosphorylation increased WBPhenotype:0001350
